# Macrophage, Retina

Organism: Mus musculus
Source: CellMarker 2.0
Tissue: Retina
Condition: normal

Marker genes (5):
- Adgre1 (adhesion G protein-coupled receptor E1): reported as F4/80; experiment (PMID 20435601)
- cpMΦ: experiment (PMID 33555074)
- pvMΦ: experiment (PMID 33555074)
- mMΦ: experiment (PMID 33555074)
- Iba1 (induction of brown adipocytes 1): experiment (PMID 33555074)

Cell Ontology: CL:0000235
Papers: Conditions of retinal glial and inflammatory cell activation after irradiation in a GFP-chimeric mouse model. Investigative ophthalmology & visual science 2010 (PMID 20435601) | Mapping the origin and fate of myeloid cells in distinct compartments of the eye by single-cell profiling. The EMBO journal 2021 (PMID 33555074)
